Gene list: PMC6503873-aging-11-101904-s002.xlsx-BL Y Vs ECC Y-Down-regulated Genes
Species: Homo sapiens
Database: Enrichr library Rummagene signatures
Study: PMC6503873
Set type: gene sets mined from supplementary tables of open-access papers
Resource: https://rummagene.com/

Labelled down (195):
CNST, FAM13C, CTAGE9, PER1, ADIPOR2, UTP14C, SLC43A1, LDB1, PIK3IP1, NR3C2, ATP1B4, CTAGE8, IFI44L, PITX3, CX3CR1, SLC46A3, ZNF618, SESN1, LZTS2, SLC38A4, TRIM65, RGS3, DDIT4, SETD1B, MACO1,
GPRC5C, RBL1, NFKBIA, TSHZ1, IKZF2, REEP2, RBM43, ANKFY1, RCOR3, PLCL2, NUP210, EHMT2, ZMYND8, ABHD16A, BARD1, CEBPB, LGALSL, AMER1, GREB1, MASP1, P2RY1, FBXO46, CEP192, PHF3, SIN3A,
ZC3H6, TSC22D3, SOX13, POLH, ZFHX4, CDKN1B, GOLPH3L, ZNF148, SLC35E2A, TEF, SCN2B, CTAGE4, VSIG10, SLC7A8, SELENOP, TCF15, UNKL, KBTBD2, C1GALT1, KDM4A, SLC27A1, NR1D2, RAB2B, HOXA11, SLC12A2,
NEDD9, CTAGE1, CDCA7L, SLC25A40, SLC12A6, LRRC14B, AVIL, PFKFB3, DIXDC1, MACROH2A2, UTP14A, HES1, CIART, CECR2, COLEC12, TOB2, SLC35E2B, SOS1, GLRB, PRR12, MIA2, ID1, RMI1, SLC1A3, LBX1,
GADD45G, CTAGE15, APOLD1, TNRC6B, ZMYM3, TECRL, BCL7A, VEZF1, MOB3B, SLC6A1, RGMB, DUSP7, GAB1, MAMSTR, CDKN1C, ZNF174, FAXDC2, ANGPT1, LRRK2, PCF11, APPL2, KBTBD13, UBE4A, DCP1B, HLF,
RAB40C, IL17D, PTER, DBP, PLEKHF1, PLEKHM3, MTMR4, TENT5C, CA4, GPATCH8, ART1, SIX1, TNRC6C, RGS9BP, H6PD, CXXC5, CASP8AP2, ARRDC2, CEP85, AQP4, CTAGE6, TMEM131, TAB1, GATA2, SGPL1,
RFX7, AP1S1, ZXDA, RHOBTB1, FAM131B, FGD4, EXD2, IDH1, FAM217B, TXNDC16, TRIM32, MDN1, RECQL5, ZDBF2, CTSC, LRRC8D, HPS6, WBP1L, PLEKHH3, NUDT12, ATOSA, IRF2, FADD, PER3, PPM1K,
UBALD2, ABCA1, TSC1, TXNIP, N4BP2L1, ACVR2B, MID1IP1, BAG4, ABCC5, SMO, NDRG3, MYLK3, LGR5, SLC38A3, CPEB3, ENPP5, CHRNA10, ZXDB, KLF2, CTDSP2
